microRNA set: BEX4
Species: Homo sapiens
Database: miEAA, miRTarBase mature

microRNAs (12):
- hsa-miR-329-3p
- hsa-miR-362-3p
- hsa-miR-3924
- hsa-miR-3941
- hsa-miR-425-5p
- hsa-miR-4789-3p
- hsa-miR-4789-5p
- hsa-miR-5011-5p
- hsa-miR-5580-3p
- hsa-miR-603
- hsa-miR-615-3p
- hsa-miR-8485
